Organism: Mus musculus
Source: Gene Ontology annotations
Aspect: biological process
Evidence codes: IBA biological aspect of ancestor; IEA electronic annotation; IMP mutant phenotype; ISO sequence orthology; ISS sequence or structural similarity

Genes annotated directly (12):
- Adcyap1 (adenylate cyclase activating polypeptide 1): involved in, ISS; ISO
- Arhgef7 (Rho guanine nucleotide exchange factor): acts upstream of or within, IMP PMID:21828338
- Drd2 (dopamine receptor D2): acts upstream of or within, IMP PMID:11897683
- Gabbr1 (gamma-aminobutyric acid type B receptor subunit 1): involved in, ISO; IEA
- Ghrh: acts upstream of or within, ISO | involved in, ISO
- Ghrhr: acts upstream of or within, IMP (positively regulates growth hormone secretion) PMID:3008329; IMP PMID:6303755; IMP (occurs in pituitary gland) PMID:978118 | involved in, ISO; IEA
- Ghrl (ghrelin): involved in, IBA; ISO; IEA
- Itsn1 (intersectin 1 (SH3 domain protein 1A)): involved in, ISO; IEA
- Kiss1 (KiSS-1 metastasis-suppressor): involved in, ISO
- Oga (O-GlcNAcase): involved in, ISO
- Selenot (selenoprotein T): involved in, ISS; ISO; IEA
- Serp1 (stress-associated endoplasmic reticulum protein 1): acts upstream of or within, IMP PMID:16415102

GO term: positive regulation of growth hormone secretion
Any process that increases the frequency, rate or extent of the regulated release of growth hormone from a cell.
Identifier: GO:0060124
Parent terms: is a regulation of growth hormone secretion; is a positive regulation of peptide hormone secretion
Regulates: positively regulates growth hormone secretion
